# Primary antiphospholipid syndrome

Organism: Homo sapiens
Source: Enrichr library DisGeNET
Set type: genes associated with a disease
Resource: https://www.disgenet.org

Genes (17):
IRF5, HLA-DQB1, F5, HLA-DRB1, PPP1R2C, IL23A, IL37, RBM45, IL17A, WDTC1, ABCA1, SKAP2, F2, HLA-DMA, STING1, HLA-DMB, HLA-G
